Echis pyramidum leakeyi: curated Gene Ontology annotations
Source: UniProt-GOA
Evidence codes: EXP inferred from experiment

extracellular region (cellular component, GO:0005576)
- P0DMT1 (Phospholipase A2 homolog EPL_00195): located in, EXP PMID:23747272
